Organism: Homo sapiens
Source: miEAA, GO Annotations indirect mature

microRNAs (27):
hsa-let-7b-5p, hsa-miR-7162-3p, hsa-miR-485-5p, hsa-miR-4458, hsa-miR-1247-3p, hsa-miR-6888-5p, hsa-miR-25-5p, hsa-let-7d-5p, hsa-miR-7160-5p, hsa-let-7g-5p, hsa-miR-658, hsa-miR-6884-5p, hsa-miR-4478, hsa-miR-219b-3p, hsa-miR-98-5p, hsa-miR-202-3p, hsa-let-7c-5p, hsa-miR-3929, hsa-let-7e-5p, hsa-let-7f-5p, hsa-miR-665, hsa-miR-6746-5p, hsa-let-7a-5p, hsa-miR-302f, hsa-miR-4500,
hsa-miR-6771-5p, hsa-let-7i-5p

microRNA set: EMILIN complex (GO:1990971)
